# cellular response to anoxia

Organism: Mus musculus
Source: Gene Ontology annotations
Aspect: biological process
Evidence codes: IEA electronic annotation; ISO sequence orthology

Any process that results in a change in state or activity of a cell (in terms of movement, secretion, enzyme production, gene expression, etc.) as a result of a stimulus indicating a decline in oxygen levels to trace amounts, <0.1%.

Genes annotated directly (2):
- Eef2k (eukaryotic elongation factor-2 kinase): involved in, IEA
- Pdcd10 (programmed cell death 10): involved in, ISO

Identifier: GO:0071454
Synonyms: cellular response to anaerobic conditions; cellular response to anoxic stress
Parent terms: is a cellular response to stress; is a response to anoxia; is a cellular response to decreased oxygen levels
